Organism: Mus musculus (genes given as human orthologs)
Source: Harmonizome dataset MPO Gene-Phenotype Associations
Set type: phenotype
Association: gene-phenotype associations from phenotyping studies of knockout mice
Measurement: association by various assays depending on phenotype

Genes (7):
- SOX2 (SRY-box transcription factor 2)
- EDA (ectodysplasin A)
- OCA2 (OCA2 melanosomal transmembrane protein)
- POMC (proopiomelanocortin)
- MC1R (melanocortin 1 receptor)
- ASIP (agouti signaling protein)
- MITF (melanocyte inducing transcription factor)

Gene list: yellow coat color
amount and distribution of yellow pigment (phaeomelanin) relative to black or brown pigment (eumelanin) is maximally increased in agouti hair (Mammalian Phenotype Ontology, MP_0003136)
Link: http://www.informatics.jax.org/searches/Phat.cgi?id=MP:0003136
